# STAT transcription factor, protein interaction

Organism: Homo sapiens
Source: Harmonizome dataset InterPro Predicted Protein Domain Annotations
Set type: protein domain
Association: protein-protein domain associations by sequence similarity to domain signatures
Measurement: association by computational motif search

Genes (7):
STAT3, STAT6, STAT2, STAT5A, STAT5B, STAT1, STAT4

Link: https://www.ebi.ac.uk/interpro/entry/IPR013799
